Disease: Calcaneovalgus deformity
Species: Homo sapiens
Database: DisGeNET, all sources
UMLS: C1860450
Class: Anatomical Abnormality

Score 0.1 to 0.3 (9):
- COL1A2 (collagen type I alpha 2 chain)
- EZH2 (enhancer of zeste 2 polycomb repressive complex 2 subunit)
- MTOR (mechanistic target of rapamycin kinase)
- HOXD10 (homeobox D10)
- TNNI2 (troponin I2, fast skeletal type)
- TPM2 (tropomyosin 2)
- ATP6AP2 (ATPase H+ transporting accessory protein 2)
- PHGDH (phosphoglycerate dehydrogenase)
- ADAMTSL1 (ADAMTS like 1)

Score below 0.1, mostly text-mined (3):
POLE4, POLD4, H3P5
